microRNA set: AUGGCGC
Species: Homo sapiens
Database: miEAA, miRBase Seed family mature

microRNAs (1):
hsa-miR-652-3p
